Pulmonary bulla
Homo sapiens, Human Phenotype Ontology gene annotations

Pulmonary bullae are rounded focal regions of emphysema with a thin wall which measure more than 1 cm in diameter. They are often subpleural in location and are typically larger in the apices. In some cases, bullae can be very large and result in compression of adjacent lung tissue. A giant bulla is arbitrarily defined as one that occupies at least one third of the volume of a hemithorax. When large, bullae can simulate pneumothorax. The most common cause is paraseptal emphysema but bullae may also be seen in association with centrilobular emphysema.

Identifier: HP:0032446
Synonyms: Pulmonary bullae
Parent terms: is a Emphysema

Genes with this phenotype in their diseases (4):
- COL3A1 (collagen type III alpha 1 chain): autosomal dominant Ehlers-Danlos syndrome, vascular type (OMIM:130050, 2/3)
- AKT1 (AKT serine/threonine kinase 1): Proteus syndrome (ORPHA:744, frequent)
- EFEMP1 (EGF-like fibulin extracellular matrix protein 1): cutis laxa, autosomal recessive, type 1d (OMIM:620780, 1/4)
- CARD10 (caspase recruitment domain family member 10): immunodeficiency 89 and autoimmunity (OMIM:619632, 1/2)
